NCAM2 (Homo sapiens): relations recorded in MSigDB transcription factor motif sets

NCAM2 has its expression controlled by FOXM1; IRF1; MAZ; MECOM; NKX2-1; PAX4; POU3F2; TCF3; TP53; YY1.